aortic arch 3
Danio rerio, ZFIN single-gene phenotypes, by affected structure or process

Aortic arch that is part of pharyngeal arch 3. The paired aortic arch 3 arteries branch directly from the ventral aorta to the lateral dorsal aorta, and are retained as the branchial arteries providing circulation through the gills in the adult.

Identifier: ZFA:0005007
Synonyms: AA3
Parent terms: is a anatomical entity; is a aortic arch; part of pharyngeal arch 3
Aspect: zebrafish anatomy

Genes whose perturbation gives this phenotype (4):
- nkx2-5 (NK2 homeobox 5): (decreased amount) nkx2.5<vu179/vu179>; fb7Tg; s896Tg ZDB-PUB-151228-1
- chd7 (chromodomain helicase DNA binding protein 7): (asymmetrical) chd7<sr5/sr5>; hu7185Tg ZDB-PUB-221227-3; (morphology) chd7<sr5/sr5>; hu7185Tg ZDB-PUB-221227-3; (branched) chd7<sr5/sr5>; hu7185Tg ZDB-PUB-221227-3; 5 more
- tcf21 (transcription factor 21): (blood vessel lumenization decreased occurrence) tcf21<sk1/sk1>; fb7Tg; s896Tg ZDB-PUB-151228-1; (decreased amount) tcf21<sk1/sk1>; fb7Tg; s896Tg ZDB-PUB-151228-1
- stat4 (signal transducer and activator of transcription 4): (has fewer parts of type aortic arch 3 blood vessel endothelial cell) stat4<zf2070/zf2070>; y7Tg ZDB-PUB-170304-2; (cell population proliferation decreased occurrence) fb7Tg + MO1-stat4 ZDB-PUB-170304-2; (angioblast cell differentiation decreased occurrence) stat4<zf2070/zf2070> ZDB-PUB-170304-2; 10 more
